Organism: Homo sapiens
Source: DSigDB
Evidence: PubChem bioassay activity

Targets (4):
- BRCA1 (BRCA1 DNA repair associated): Potency 5.0119 uM
- ALDH1A1 (aldehyde dehydrogenase 1 family member A1): Potency 12.5893 uM
- ITGA4 (integrin subunit alpha 4)
- ESR1 (estrogen receptor 1): Potency 26.6032 uM

Compound: semustine
